Organism: Rattus norvegicus
Source: Rat Genome Database, Mammalian Phenotype annotations

Genes whose perturbation gives this phenotype (1):
- Hsd11b2 (hydroxysteroid 11-beta dehydrogenase 2): PMID:26077568

Phenotype: abnormal adrenal medulla morphology
any structural anomaly of the inner portion of the adrenal gland that consists mainly of chromaffin cells which produce, store and secrete neurotransmitters such as epinephrine and norepinephrine
Identifier: MP:0008289
Synonyms: abnormal adrenal gland medulla morphology; abnormal suprarenal gland medulla morphology
Parent terms: is a abnormal adrenal gland morphology
